cyp3a5
Homo sapiens, Harmonizome dataset GeneRIF Biological Term Annotations

cytochrome P450, family 3, subfamily A, polypeptide 5. This gene encodes a member of the cytochrome P450 superfamily of enzymes. The cytochrome P450 proteins are monooxygenases which catalyze many reactions involved in drug metabolism and synthesis of cholesterol, steroids and other lipids. The encoded protein metabolizes drugs as well as the steroid hormones testosterone and progesterone. This gene is part of a cluster of cytochrome P450 genes on chromosome 7q21.1. Two pseudogenes of this gene have been identified within this cluster on chromosome 7. Expression of this gene is widely variable among populations, and a single nucleotide polymorphism that affects transcript splicing has been associated with susceptibility to hypertensions. Alternative splicing results in multiple transcript variants. [provided by RefSeq, Apr 2014] (NCBI Entrez Gene Database, 1577)

Set type: biological term
Association: gene-biological term associations from literature-supported statements describing functions of genes
Measurement: association by literature curation

Genes (28):
ABCB1 ABCC2 ABCG2 ALOX5AP COMT CYP1A1 CYP1A2 CYP1B1 CYP21A2 CYP2C19 CYP2C8 CYP2D6 CYP2E1 CYP3A4 CYP3A5 CYP3A7 DRD3 GSTM1 GSTT1 IL10 NFE2L2 NR1I2 NR1I3 P2RY12 POR
SLC22A1 SLCO1B1 YY1
